PHKG2 (phosphorylase kinase catalytic subunit gamma 2)
Homo sapiens, KEA3, PhosphoNetworks.rawKSI library

Content: substrates found on protein microarrays (PhosphoNetworks)

Substrates (19):
ASAP3, BMX, CBX8, CD99L2, CSRP3, FGR, MAPK8, MLX, MYF6, NEUROD1, NFATC4, PAK6, PLCD4, RAP1A, RBM17, RFC5, TOE1, ZBTB18, ZYX
